Organism: Homo sapiens
Source: miEAA, miRTarBase mature

microRNAs (83):
hsa-miR-4667-3p, hsa-miR-204-3p, hsa-miR-6799-5p, hsa-miR-6133, hsa-miR-377-5p, hsa-miR-3689d, hsa-miR-6871-5p, hsa-miR-4644, hsa-miR-4463, hsa-miR-27b-3p, hsa-miR-3144-5p, hsa-miR-3202, hsa-miR-8059, hsa-miR-4739, hsa-miR-7113-5p, hsa-miR-1343-5p, hsa-miR-2861, hsa-miR-3689c, hsa-miR-6134, hsa-miR-128-2-5p, hsa-miR-6774-3p, hsa-miR-6781-5p, hsa-miR-6825-5p, hsa-miR-6851-5p, hsa-miR-922,
hsa-miR-4646-5p, hsa-miR-194-5p, hsa-miR-105-5p, hsa-miR-30b-3p, hsa-miR-4756-5p, hsa-miR-6753-5p, hsa-miR-4469, hsa-miR-4270, hsa-miR-513a-5p, hsa-miR-3689a-3p, hsa-miR-4749-5p, hsa-miR-4771, hsa-miR-18a-3p, hsa-miR-491-5p, hsa-miR-4494, hsa-miR-92a-2-5p, hsa-miR-1321, hsa-miR-6785-5p, hsa-miR-4706, hsa-miR-187-3p, hsa-miR-3116, hsa-miR-5579-5p, hsa-miR-4441, hsa-miR-4438, hsa-miR-6754-5p,
hsa-miR-744-5p, hsa-miR-27a-3p, hsa-miR-6893-3p, hsa-miR-128-1-5p, hsa-miR-185-5p, hsa-miR-6763-5p, hsa-miR-4728-5p, hsa-miR-6883-5p, hsa-miR-4428, hsa-miR-6086, hsa-miR-1263, hsa-miR-3150a-3p, hsa-miR-4533, hsa-miR-6779-5p, hsa-miR-4306, hsa-miR-765, hsa-miR-6780a-5p, hsa-miR-4707-5p, hsa-miR-939-5p, hsa-miR-1976, hsa-miR-3689b-3p, hsa-miR-660-3p, hsa-miR-3175, hsa-miR-7106-5p, hsa-miR-1470,
hsa-miR-370-3p, hsa-miR-4471, hsa-miR-149-3p, hsa-miR-4636, hsa-miR-1273h-5p, hsa-miR-1292-5p, hsa-miR-7853-5p, hsa-miR-658

microRNA set: GIPC1
